Disease: autosomal recessive intellectual developmental disorder 43
Species: Homo sapiens
Database: Rat Genome Database disease ontology annotations
Description: An autosomal recessive intellectual developmental disorder that is characterized by impaired intellectual development, poor language skills, short stature, and dysmorphic features and that has material basis in homozygous mutation in the KIAA1033 gene (WASHC4) on chromosome 12q23. Some patients may have significant motor delays.
Identifier: DOID:0081207
Synonyms: INTELLECTUAL DISABILITY, AUTOSOMAL RECESSIVE 43; Mental Retardation, Autosomal Recessive 43; MRT43; WASHC4-RELATED CONDITION
Parent terms: is a autosomal recessive intellectual developmental disorder
Evidence codes: IAGP association of genotype and phenotype

Genes annotated directly (1):
- WASHC4 (WASH complex subunit 4): IAGP from ClinVar; IAGP from OMIM; IAGP from ClinVar PMID:25741868; 1 more
